microRNA set: NONHSAG026312
Species: Homo sapiens
Database: miEAA, NPInter mature

microRNAs (1):
- hsa-miR-31-5p
